neurotransmitter transport
Mus musculus, Gene Ontology annotations

The directed movement of a neurotransmitter into, out of or within a cell, or between cells, by means of some agent such as a transporter or pore. Neurotransmitters are any chemical substance that is capable of transmitting (or inhibiting the transmission of) a nerve impulse from a neuron to another cell.

Identifier: GO:0006836
Parent terms: is a transport
Child terms with annotated genes: neurotransmitter uptake (27); neurotransmitter secretion (91); neurotransmitter loading into synaptic vesicle (10)
Aspect: biological process
Evidence codes: IDA direct assay; IEA electronic annotation; IMP mutant phenotype; ISO sequence orthology

Genes annotated directly (8):
- Slc28a2b (solute carrier family 28 member 2b): involved in, ISO
- Slc18a2 (solute carrier family 18 (vesicular monoamine), member 2): involved in, ISO; IEA
- Slc6a2 (solute carrier family 6 (neurotransmitter transporter, noradrenalin), member 2): acts upstream of or within, IDA PMID:11805341 | involved in, IMP (occurs in brain; has input noradrenaline) PMID:20858707; IEA
- Slc29a4 (solute carrier family 29 (nucleoside transporters), member 4): involved in, IMP (occurs in brain; has input serotonin; occurs in brain; has input dopamine; occurs in brain) PMID:20858707; IMP (has target start location external side of plasma membrane; has target end location cytoplasmic side of plasma membrane; has input serotonin; occurs in choroid plexus; has input dopamine) PMID:23255610; IEA; ISO
- Slc6a3 (solute carrier family 6 (neurotransmitter transporter, dopamine), member 3): involved in, IMP (occurs in brain; has input dopamine) PMID:20858707; IEA
- Slc6a4 (solute carrier family 6 (neurotransmitter transporter, serotonin), member 4): involved in, IMP (occurs in brain; has input serotonin) PMID:20858707; IEA
- Synj1 (synaptojanin 1): acts upstream of or within, IMP PMID:10535736
- Slc28a2 (solute carrier family 28 (sodium-coupled nucleoside transporter), member 2): involved in, ISO

Genes annotated directly: involved in, IEA (12):
- Cplx1 (complexin 1)
- Cplx2 (complexin 2)
- Cplx3 (complexin 3)
- Cplx4 (complexin 4)
- Slc18a1 (solute carrier family 18 (vesicular monoamine), member 1)
- Slc22a4 (solute carrier family 22 (organic cation transporter), member 4)
- Slc29a3 (solute carrier family 29 (nucleoside transporters), member 3)
- Slc6a1 (solute carrier family 6 (neurotransmitter transporter, GABA), member 1)
- Slc6a12 (solute carrier family 6 (neurotransmitter transporter, betaine/GABA), member 12)
- Slc6a6 (solute carrier family 6 (neurotransmitter transporter, taurine), member 6)
- Slc6a8 (solute carrier family 6 (neurotransmitter transporter, creatine), member 8)
- Slc6a9 (solute carrier family 6 (neurotransmitter transporter, glycine), member 9)

Genes annotated directly: involved in, IEA; ISO (7):
Slc22a1, Slc6a13, Slc22a3, Slc6a11, Slc29a2, Slc22a2, Slc29a1

Further genes annotated to more specific terms (103):
Abcc8, Ap2b1, Atp1a2, Best1, Brsk1, Cacna1a, Cacna1b, Cadps, Cadps2, Cln8, Crh, Ddc, Dgki, Doc2a, Doc2b, Doc2g, Dvl1, Efr3a, Erc1, Erc2, Kcnj10, Kcnj8, Lin7a, Lin7b, Lin7c,
Napa, Nf1, Nr4a1, Nrxn1, Nrxn2, Nrxn3, Otof, P2rx7, Pak1, Park7, Pdzd11, Pnoc, Ppfia3, Ppt1, Prkaca, Prkn, Prrt2, Ptprn2, Rab3a, Reln, Rims1, Rims2, Rims3, Rph3a, Rph3al,
Slc17a5, Slc17a6, Slc17a7, Slc17a8, Slc18a3, Slc18b1, Slc1a2, Slc1a6, Slc1a7, Slc32a1, Slc6a5, Snap23, Snap25, Snap29, Snap47, Snap91, Snapin, Snca, Sptbn2, Stx11, Stx19, Stx1a, Stx1b, Stx2, Stx4a,
Stxbp1, Stxbp2, Stxbp3, Sv2a, Syn1, Syn2, Syn3, Syt1, Syt10, Syt11, Syt12, Syt13, Syt2, Syt4, Syt5, Syt7, Syt8, Syt9, Th, Trim9, Unc13a, Unc13b, Unc13c, Vamp1, Vamp2,
Vamp7, Wnt7a, Xbp1
